microRNA set: RP11-388M20.7
Species: Homo sapiens
Database: miEAA, NPInter mature

microRNAs (119):
hsa-miR-106a-3p, hsa-miR-106b-3p, hsa-miR-125a-3p, hsa-miR-125b-5p, hsa-miR-1271-3p, hsa-miR-129-2-3p, hsa-miR-129-5p, hsa-miR-1306-3p, hsa-miR-130a-3p, hsa-miR-130b-3p, hsa-miR-132-3p, hsa-miR-136-3p, hsa-miR-140-3p, hsa-miR-141-3p, hsa-miR-142-3p, hsa-miR-145-3p, hsa-miR-149-3p, hsa-miR-154-3p, hsa-miR-15b-5p, hsa-miR-16-1-3p, hsa-miR-184, hsa-miR-185-3p, hsa-miR-186-3p, hsa-miR-188-3p, hsa-miR-195-3p,
hsa-miR-19b-1-5p, hsa-miR-200a-5p, hsa-miR-200b-5p, hsa-miR-200c-3p, hsa-miR-205-5p, hsa-miR-208a-3p, hsa-miR-208b-3p, hsa-miR-20b-3p, hsa-miR-212-5p, hsa-miR-216a-3p, hsa-miR-221-3p, hsa-miR-224-5p, hsa-miR-23a-3p, hsa-miR-23b-3p, hsa-miR-23c, hsa-miR-27b-3p, hsa-miR-28-3p, hsa-miR-296-3p, hsa-miR-299-3p, hsa-miR-29a-5p, hsa-miR-29b-2-5p, hsa-miR-301a-3p, hsa-miR-301b-3p, hsa-miR-3064-3p, hsa-miR-3184-3p,
hsa-miR-324-3p, hsa-miR-326, hsa-miR-329-3p, hsa-miR-330-3p, hsa-miR-331-3p, hsa-miR-335-3p, hsa-miR-338-3p, hsa-miR-339-5p, hsa-miR-340-5p, hsa-miR-342-3p, hsa-miR-346, hsa-miR-362-5p, hsa-miR-365a-3p, hsa-miR-365b-3p, hsa-miR-3666, hsa-miR-3681-3p, hsa-miR-369-3p, hsa-miR-370-3p, hsa-miR-371a-3p, hsa-miR-374a-3p, hsa-miR-374b-3p, hsa-miR-374c-5p, hsa-miR-376a-3p, hsa-miR-376b-3p, hsa-miR-376c-3p,
hsa-miR-377-3p, hsa-miR-379-3p, hsa-miR-409-5p, hsa-miR-423-5p, hsa-miR-424-5p, hsa-miR-429, hsa-miR-4295, hsa-miR-4319, hsa-miR-433-3p, hsa-miR-4458, hsa-miR-4500, hsa-miR-454-3p, hsa-miR-455-3p, hsa-miR-4644, hsa-miR-489-3p, hsa-miR-490-3p, hsa-miR-491-3p, hsa-miR-493-5p, hsa-miR-495-3p, hsa-miR-497-3p, hsa-miR-501-3p, hsa-miR-502-5p, hsa-miR-5195-3p, hsa-miR-519d-3p, hsa-miR-520b-3p,
hsa-miR-520c-3p, hsa-miR-520e-3p, hsa-miR-526b-3p, hsa-miR-532-3p, hsa-miR-539-3p, hsa-miR-543, hsa-miR-5590-3p, hsa-miR-5688, hsa-miR-582-3p, hsa-miR-613, hsa-miR-6504-3p, hsa-miR-652-3p, hsa-miR-655-3p, hsa-miR-665, hsa-miR-6835-3p, hsa-miR-6866-3p, hsa-miR-6893-3p, hsa-miR-7-2-3p, hsa-miR-93-3p
